Organism: Homo sapiens
Source: Harmonizome dataset GeneRIF Biological Term Annotations
Set type: biological term
Association: gene-biological term associations from literature-supported statements describing functions of genes
Measurement: association by literature curation

Genes (20):
- BDNF (brain derived neurotrophic factor)
- CNTFR (ciliary neurotrophic factor receptor)
- IGF1R (insulin like growth factor 1 receptor)
- IL12B (interleukin 12B)
- IL27 (interleukin 27)
- MAGEH1 (MAGE family member H1)
- NGF (nerve growth factor)
- NGFR (nerve growth factor receptor)
- NTRK1 (neurotrophic receptor tyrosine kinase 1)
- NTRK2 (neurotrophic receptor tyrosine kinase 2)
- NTRK3 (neurotrophic receptor tyrosine kinase 3)
- PDE4A (phosphodiesterase 4A)
- PRKACB (protein kinase cAMP-activated catalytic subunit beta)
- PSEN1 (presenilin 1)
- PSIP1 (PC4 and SRSF1 interacting protein 1)
- RTN4R (reticulon 4 receptor)
- SALL2 (spalt like transcription factor 2)
- TNFRSF1B (TNF receptor superfamily member 1B)
- TRPV1 (transient receptor potential cation channel subfamily V member 1)
- UCHL1 (ubiquitin C-terminal hydrolase L1)

Gene set: p75
